# Multinucleated erythroblast

Organism: Homo sapiens
Source: Human Phenotype Ontology gene annotations

Erythroblasts with multiple nuclei. Erythroblasts are nucleated precrusor cells of erythrocytes that are localized to the bone marrow. Normally, erythroblasts have a single nucleus. The abnormal finding of erythrocytes with two or more nuclei may be related to defects in cytokinesis.

Genes with this phenotype in their diseases (2):
- KIF23 (kinesin family member 23): congenital dyserythropoietic anemia type 3 (OMIM:105600)
- CDIN1 (CDAN1 interacting nuclease 1): congenital dyserythropoietic anemia type type 1B (OMIM:615631, 3/3)

Identifier: HP:0034278
Synonyms: Bone marrow: multinucleated erythroblasts; Multinucleate erythroblast
Parent terms: is a Abnormal erythroid lineage cell morphology
